# congenital muscular dystrophy-dystroglycanopathy type A6

Organism: Homo sapiens
Source: Alliance of Genome Resources disease annotations
Evidence codes: IAGP association of genotype and phenotype

A congenital muscular dystrophy-dystroglycanopathy type A that has material basis in homozygous or compound heterozygous mutation in LARGE on 22q12.3.

Associated genes (1):
- LARGE1 (LARGE xylosyl- and glucuronyltransferase 1): implicated, IAGP

Identifier: DOID:0111242
Synonyms: congenital muscular dystrophy-dystroglycanopathy with brain and eye anomalies type A6; MDDGA6; muscular dystrophy-dystroglycanopathy (congenital with brain and eye anomalies), type A, 6; Walker-Warburg syndrome or muscle-eye-brain disease, LARGE-related
Parent terms: is a congenital muscular dystrophy-dystroglycanopathy type A
